Organism: Homo sapiens
Source: ChEA3 tissue library, skin
Content: genes co-expressed with the factor in samples of this tissue

Co-expressed genes (300):
EP400, RFX1, AC090286.2, HMGN2P23, SH3BP4, SNRPEP7, HMGB1P46, AC108059.2, DNLZ, PTGES3P3, SEPTIN10P1, GNL2P1, NRBF2P4, ECEL1P2, RP11-23J9.6, HERC2P7, SNF8, MRNIP, RP11-377K22.2, RP3-347M6.2, RPSAP26, BOLA1, RP11-536P16.2, KRT18P24, AC013399.3,
RPS15AP38, PPP1R3D, THAP7, SETP3, COX20P2, AC000041.8, EFCAB14P1, NBPF9, CTD-2666L21.3, RPS7P14, PLEKHG2, FRG1KP, ARHGAP35, NCOR2, CDC42BPB, DCTN1, KMT2D, MTCL2, TRIM44, RAD21, CEP295NL, ZMIZ1, HTATSF1, WASF2, USP34,
ZNF609, SH3PXD2A, PPARD, COL20A1, ECE1, OR6K1P, SRRM2, SETD5, ANKRD11, ZNF160, KPNA4, SEC16A, AC012493.1, MAP4, NFKBIB, RP11-283C24.2, NFIC, RAPGEF1, WNK1, PCNX3, MLXIP, CCDC71, POLR2A, EP300, SEC13,
SRCAP, RP11-334A14.2, RP3-468K18.5, MAVS, RP11-383G10.3, TNRC18, DDX20, RP11-326C3.16, RAB11FIP3, MEF2D, SPEN, CLASP1, KBTBD11-OT1, COX7B2, RP11-321C24.4, HUWE1, TRIO, AOC4P, BTBD7, KLC1, GINS2, AC007365.4, LRRC37A7P, LIPA, SYCE1,
RP11-419L20.2, FHIP2B, UBR4, NCOR1, CAMKK2, DVL3, MGRN1, PRRC2C, BGN, LRRFIP1, RP11-248J23.5, RP11-174N3.4, HIPK2, PKD1, BCL9L, AC068657.2, BAZ2A, SMARCC2, NSD1, RAI1, AP001052.1, RABEP1, POM121C, OTUD5, DDX59,
CCDC137, TRRAP, KMT2A, ZSWIM8, CHD3, PHLDB1, CDK5RAP2, AC243587.1, HMGN2P5, EPB41L2, RP11-819M15.2, HMGB1P12, NIPBL, CH17-184J24.1, NUP214, AP2A1, PRRC2B, ARID1A, HECTD4, ZFAND3, MRTFA, IFI27L2, SFSWAP, GATAD2B, NCOA6,
ZZEF1, NDST1, GAPDHP66, CIB2, SYVN1, NBPF1, KDM4B, WDTC1, AC005786.3, ATP2A2, KLHL29, SRC, BRD4, RPTOR, TANC2, SAMD4B, HSPG2, RFX7, PKD1P6, ZER1, PKD1P1, ZNF592, PTPRS, RERE, GTF2I,
IQSEC1, EEIG1, MARK2, SPTAN1, PDP2, DLGAP4, IGF2R, CPSF7, VEPH1, GPR107, NPAS2, MPHOSPH8, SKI, GAK, RP11-958N24.1, SLCO2A1, PLXNB2, TSKU, ZNF512B, SAFB2, ABL1, RP11-64B16.2, LAMB1, SYNPO, MECP2,
HCFC1, SIK3, RALGAPB, RP11-124L9.1, NOTCH3, AC090094.1, AGAP1, TRAF3, SCAF4, NCK2, SBNO2, GSE1, ERC1, SLC5A6, COL27A1, CHPF2, NID1, PALLD, SHROOM4, RP5-1009N12.1, GATAD2A, AP2A2, MYO18A, MPRIP, CHD8,
NUMA1, SIN3B, NUTM2D, CLCN6, AC073072.1, HTT, ZNF182, PACS1, ATXN2L, HEATR6, IGF1R, CIC, BOLA2P2, RP11-624L12.1, MAU2, SLC6A1, TMEM127, ATXN7L3, CNOT12, LHX2, DAB2IP, CSNK1D, RP3-476K8.4, CACNA1C, EFEMP2,
TRAPPC10, COL16A1, KIRREL1, TNFRSF1A, MIDN, CLIP2, N4BP1, NUTM2G, DGKD, ZFP41, GBF1, DMPK, ANTXR1, OSBPL5, TMEM63A, RABGAP1, SLC38A10, ACIN1, MAPKAPK2, SBF2, RPL12P2, SLFNL1, DHX8, SLC22A23, NISCH,
NPHP4, PATL1, TMEM210, MLLT6, KMT2B, SUGP2, PCDHGB7, SH3PXD2B, ATP13A1, ITPR3, GNAS, EIF4G1, MAP2K7, ADAM12, AKT2, MAP3K6, STIM1, FAT1, SETD2, PALM2AKAP2, MARK4, PDPR, TRPV4, CTDSP2, TMEM131

Transcription factor: CUX1 (cut like homeobox 1)
